# alpha2-adrenergic receptor activity

Organism: Gallus gallus
Source: Gene Ontology annotations
Aspect: molecular function
Evidence codes: IBA biological aspect of ancestor; IEA electronic annotation

Combining with epinephrine or norepinephrine to initiate a change in cell activity via activation of a G protein, with pharmacological characteristics of alpha2-adrenergic receptors; the activity involves transmitting the signal to the Gi alpha subunit of a heterotrimeric G protein.

Genes annotated directly (3):
- ADRA2C (adrenoceptor alpha 2C): enables, IEA
- ADRA2B (adrenoceptor alpha 2B): enables, IBA; IEA
- ADRA2A (adrenoceptor alpha 2A): enables, IBA; IEA

Identifier: GO:0004938
Synonyms: alpha2 adrenoceptor
Parent terms: is a alpha-adrenergic receptor activity
